Organism: Homo sapiens
Source: Enrichr library BioPlex 2017
Set type: proteins that physically interact with the named protein or belong to its complex
Resource: http://bioplex.hms.harvard.edu/

Genes (15):
BIN3 C11orf42 C1orf87 CCDC102B DNM3 FAM221A GAS2L1 GNAT2 GTF2E2 HCLS1 KLHL10 MLX SNX1 TEX28 VAPB

Set: SNX5
